TFCP2 (transcription factor CP2)
Homo sapiens, ChEA3 tissue library, colon

Content: genes co-expressed with the factor in samples of this tissue

Co-expressed genes (300):
TCEAL9 ALKBH3 LMAN2L TOP3A BCL2L2-PABPN1 COMMD3-BMI1 SUPT3H TAB1 ATXN7L1 TBP NDUFA12 TCHP MAGOH RP4-613B23.5 SPIN2B RPF1 BLOC1S2 PFDN2 CYP39A1 PDCL3 DTNBP1 CTC-487M23.8 RBM42 ZDHHC13 TRIP4
PHOSPHO2 ABHD13 PBDC1 CISD1 PEX14 PMS2P7 BTD CWC22 HMGN3 RAB11B TMEM11 SNRNP40 SCFD1 METAP1 ATF1 CIAPIN1 RAB7A ATP5IF1 RAB19 ZNF767P TECR SOX30 TMEM69 CAAP1 ZNF691
UBE2L3 MRPL44 PMF1-BGLAP DCAF6 MRFAP1L1 OTUB1 COMMD5 BOLA2 HCFC1R1 TATDN1 AUP1 RABL3 SARNP BLVRB C1orf50 RP5-874C20.8 ATG5 ATP6V1G1 ZNF576 DCAKD C10orf95 CDK2AP2 FDX1 POLD4 TENT2
IQSEC2 SUPT5H RP11-244H3.4 EXOSC3 FAM120AOS AL358852.1 IP6K2 MSL2 CAMTA1 ZNHIT6 LAMTOR1 EWSR1 SRP14 ZNF226 LXN RP11-561C5.4 TMBIM1 PMS2P4 SPA17 NDUFB6 METTL5 ARL6IP6 GALT TREX1 ARL3
SIRT7 PLEKHB1 LSM3 RP11-599B13.6 BUD31 DNAJB6 SLC29A3 PCMT1 MAT2B TTLL4 WDR48 GEMIN7 IFIH1 TNFSF10 ATP5PF XRCC1 MPC1 ATP6V1E1 MED4 PIN4 TAPBP FSAF1 PCTP MICOS10 DNAJC19
POLR2I INTS4 ZNF771 MRPS6 RNF5 TIMM8A RIT1 TMEM143 NUP42 TTC33 GSS ABCC11 PIK3R4 CCDC7 RP11-77K12.1 SLC25A38 AIFM2 RNF146 PPP1R7 DNAJC17 NUP62CL MED29 RP11-474G23.1 CDC26 TIGAR
BOLA3 SDAD1 NOP10 CMC4 CD58 EMC4 RBKS DDX20 AC104532.2 NDUFC2-KCTD14 PRR34 CIDECP1 WASH3P MFSD8 CH17-270A2.2 LSM6 OXNAD1 C1orf52 SBDSP1 SLC35F2 MRPL48 ERICH1 NPHP3-ACAD11 GOLGA7 SLC35E2A
NTHL1 RNF25 PSMD10 COX17 CCDC159 PEX16 DYNLRB1 REEP4 TM9SF1 CETN3 ATAT1 OCEL1 CMTM7 COMMD7 EIF2B1 RBM45 GTF2E1 ORC3 PIP4K2C C20orf96 RBIS ABHD8 C1orf210 DUSP28 RANBP3
ZNF282 ALG3 MRPL40 POLR3GL BBS1 MPV17 SAAL1 TPRKB STAM2 NABP2 GDF9 MRPL11 TPM3 ATP23 ZNF706 HOXA3 ATP6AP1 COX6C PPP2R3C CDK9 HAUS7 LRRC24 RNPC3 PPWD1 FKBP2
STX5 HSD17B7P2 SMIM11B ADRM1 TAF9 P2RY6 SPRTN HECTD2 C14orf119 NOL7 SUPT7L BFAR NAA38 UFM1 RETREG3 CDPF1 UBALD2 RP11-80H5.5 RAB4B-EGLN2 AC011513.3 PRIMPOL NAA16 TMEM60 FXYD5 DDX12P
CXCR3 CUX1 UBE2E2 DPAGT1 UBA5 TMEM187 RABAC1 E2F6 PIN1 TCN2 LNP1 PDSS2 ARV1 NIF3L1 NRF1 RP11-1134I14.2 RP11-196G11.1 AK8 DHX16 PMS2P1 MIX23 C19orf53 RNLS RAB2A OST4
CTD-2583A14.10 RP11-977G19.10 ASCC1 ACBD3 CRBN OTUD6B CCNT2 PIGF COPS7B TMEM131L RBX1 METTL25 ECD MRPL43 C9orf152 SNAPC2 TEFM ARF3 ZNF507 AGK RWDD3 TIMMDC1 ZXDA PRSS3 OGDH
